GO term: manganese ion transmembrane transporter activity
Species: Arabidopsis thaliana
Database: Gene Ontology annotations
Description: Enables the transfer of manganese (Mn) ions from one side of a membrane to the other.
Identifier: GO:0005384
Parent terms: is a transition metal ion transmembrane transporter activity
Child terms with annotated genes: manganese:proton antiporter activity (1); ABC-type manganese transporter activity (1)
Aspect: molecular function
Evidence codes: IBA biological aspect of ancestor; IDA direct assay; IEA electronic annotation; IGI genetic interaction; IMP mutant phenotype; TAS traceable author statement

Genes annotated directly (13):
- AT1G64150 (Uncharacterized protein family (UPF0016)): enables, IMP PMID:27020959; IBA
- AT3G58060 (Cation efflux family protein): enables, IGI with SGD:S000003135 PMID:26668333; IBA
- AT4G13590 (Uncharacterized protein family (UPF0016)): enables, IGI with SGD:S000003135 PMID:29734002; IBA
- CAX9 (cation exchanger 9): enables, IMP PMID:18775974
- IRT1 (iron-regulated transporter 1): enables, TAS PMID:11500563
- MEB1 (vacuolar iron transporter (VIT) family protein): enables, IGI with SGD:S000004210 PMID:23166355; IBA
- MEB2 (Vacuolar iron transporter (VIT) family protein): enables, IGI with SGD:S000004210 PMID:23166355; IBA
- MTP11 (Cation efflux family protein): enables, IDA PMID:17494768; IGI with SGD:S000003135 PMID:17494768
- NRAMP1 (natural resistance-associated macrophage protein 1): enables, IDA PMID:10781110; TAS PMID:11500563; IMP PMID:20228245; IBA
- NRAMP2 (NRAMP metal ion transporter 2): enables, IDA PMID:28913895; IGI with SGD:S000003865 PMID:29180598; IBA
- NRAMP3 (natural resistance-associated macrophage protein 3): enables, TAS PMID:11500563; IBA
- NRAMP4 (natural resistance associated macrophage protein 4): enables, TAS PMID:11500563; IBA
- NRAMP6 (NRAMP metal ion transporter 6): enables, IDA PMID:35365951; IBA

Genes annotated directly: enables, IEA (6):
- VIT1 (vacuolar iron transporter 1)
- AT3G43630 (Vacuolar iron transporter (VIT) family protein)
- AT1G21140 (Vacuolar iron transporter (VIT) family protein)
- AT3G43660 (Vacuolar iron transporter (VIT) family protein)
- AT3G25190 (Vacuolar iron transporter (VIT) family protein)
- AT1G76800 (Vacuolar iron transporter (VIT) family protein)

Genes annotated directly: enables, IBA (6):
NRAMP5, EIN2, AT1G25520, AT1G68650, AT5G36290, AT4G27870

Further genes annotated to more specific terms (1):
ECA3
